Set: RB1
Species: Homo sapiens
Database: Harmonizome dataset Hub Proteins Protein-Protein Interactions
Description: retinoblastoma 1. The protein encoded by this gene is a negative regulator of the cell cycle and was the first tumor suppressor gene found. The encoded protein also stabilizes constitutive heterochromatin to maintain the overall chromatin structure. The active, hypophosphorylated form of the protein binds transcription factor E2F1. Defects in this gene are a cause of childhood cancer retinoblastoma (RB), bladder cancer, and osteogenic sarcoma. [provided by RefSeq, Jul 2008] (NCBI Entrez Gene Database, 5925)
Link: http://www.ncbi.nlm.nih.gov/gene/5925
Set type: hub protein
Association: protein-hub protein associations from aggregated protein-protein interaction data
Measurement: association by data aggregation

Genes (196):
AATF, ABL1, AHR, AP1AR, AR, ARID3B, ARID4A, ARNT, ATF2, AURKB, BAG1, BCR, BDP1, BNC2, BRAF, BRCA1, BRD2, BRF1, CASP10, CASP2, CASP3, CASP6, CASP7, CASP8, CASP9,
CBX1, CBX4, CBX5, CCNA1, CCND1, CCND2, CCND3, CCNT2, CDC27, CDK1, CDK14, CDK2, CDK3, CDK4, CDK6, CDK9, CDKN1A, CEBPA, CEBPB, CEBPD, CEBPE, CENPF, CHEK1, CHEK2, CREG1,
CSK, CTBP1, CUX1, DGKZ, DNMT1, DNMT3A, E2F1, E2F2, E2F3, E2F4, E4F1, EID1, ELF1, ENC1, EP300, FOS, FOXM1, FRK, GSK3B, GSR, GTF3C2, HBP1, HDAC1, HDAC2, HDAC3,
HMGA2, HMGB1, HSPA8, ID2, INS, JUN, KAT2B, KDM1A, KDM4A, KDM5A, KDM5B, KMT5C, L3MBTL1, L3MBTL2, LIN54, LIN9, LMNA, MAPK1, MAPK14, MAPK9, MCL1, MCM7, MDM2, MDM4, MNAT1,
MNDA, MORF4L1, MORF4L2, MRFAP1, MYC, MYOD1, NCOA6, NDC80, NEFM, NFIX, NFKB2, NUCLEOLIN, PA2G4, PABPN1, PAX2, PAX3, PAX5, PAX6, PELP1, PHB1, PIK3R1, PIK3R3, PLK2, PML, POLA1,
PON2, PPA1, PPARG, PPIA, PPP1CA, PPP1CB, PPP1CC, PRDM2, PRKAA1, PRKACA, PRKCB, PRKRA, PRMT2, PSMD10, PURA, RACK1, RAF1, RB1, RBAK, RBBP4, RBBP5, RBBP7, RBBP8, RBBP9, RBL1,
RBL2, RFC1, RING1, RNF40, RUNX2, SEPTIN4, SERPINB2, SIN3A, SKI, SKIL, SKP2, SMARCA4, SMARCB1, SNAPC1, SNAPC3, SNW1, SP1, SP3, SPI1, SPIB, STAT3, SUV39H1, TAF1, TBP, TFAP2A,
TFDP1, TFDP2, TGM2, THOC1, TMPO, TOP2A, TP53, TP53BP1, TP73, TRAP1, TRIM27, TRIP11, UBTF, USP4, VDR, VHL, VSX2, YY1, ZBTB16, ZBTB7A, ZFPM1
